WP513 Catecholamine synthesis
Rattus norvegicus, miEAA, miRWalk Pathways mature

microRNAs (1):
- rno-let-7d-5p
